Organism: Homo sapiens
Source: Enrichr library DisGeNET
Set type: genes associated with a disease
Resource: https://www.disgenet.org

Genes (12):
BBIP1, BBS1, BBS10, BBS2, BBS4, BRAF, CILK1, KIF7, LZTFL1, MKKS, SALL4, TTC8

Gene list: Other specified congenital malformation syndromes, not elsewhere classified in ICD10CM
